Organism: Rattus norvegicus
Source: Gene Ontology annotations
Aspect: biological process
Evidence codes: IDA direct assay; IEA electronic annotation; IEP expression pattern; ISO sequence orthology

Genes annotated directly (27):
- Ptk2 (protein tyrosine kinase 2): involved in, IEP PMID:15537746
- Cyp1a1 (cytochrome P450, family 1, subfamily a, polypeptide 1): involved in, IEP PMID:10329507
- Cpox (coproporphyrinogen oxidase): involved in, IEP PMID:2916235
- Ugt1a1 (UDP glucuronosyltransferase family 1 member A1): acts upstream of or within, ISO
- Hsd17b3 (hydroxysteroid (17-beta) dehydrogenase 3): involved in, IEP PMID:16483355
- Rbm4 (RNA binding motif protein 4): involved in, IEA; ISO
- Serpinf1 (serpin family F member 1): involved in, IEP PMID:23229538
- Alad (aminolevulinate dehydratase): involved in, IDA PMID:17086449; IEP PMID:19966145
- Cyp1b1 (cytochrome P450, family 1, subfamily b, polypeptide 1): involved in, IEP PMID:23999541
- Rnf4 (ring finger protein 4): involved in, IDA PMID:20943951; ISO
- Abcc2 (ATP binding cassette subfamily C member 2): involved in, IEP PMID:16737587
- Capn1 (calpain 1): involved in, IEP PMID:24641850
- Nr3c1 (nuclear receptor subfamily 3, group C, member 1): involved in, IDA PMID:15310238
- Gria1 (glutamate ionotropic receptor AMPA type subunit 1): involved in, IEP PMID:19761793
- Gclc (glutamate-cysteine ligase, catalytic subunit): acts upstream of or within, ISO
- Pten (phosphatase and tensin homolog): involved in, IEP PMID:14713550
- Tnfrsf11b (TNF receptor superfamily member 11B): involved in, IEP PMID:17190191
- As3mt (arsenite methyltransferase): acts upstream of or within, IDA PMID:11790780; IDA PMID:15276411
- Abcb1b (ATP-binding cassette, sub-family B member 1B): involved in, IEP PMID:16436460
- Ahr (aryl hydrocarbon receptor): involved in, IEP PMID:23999541
- Gstk1 (glutathione S-transferase kappa 1): involved in, IEP PMID:33127376
- Mapt (microtubule-associated protein tau): involved in, IDA PMID:40204291
- Slc4a1 (solute carrier family 4 member 1 (Diego blood group)): involved in, IDA PMID:20946910
- Cdkn1a (cyclin-dependent kinase inhibitor 1A): involved in, IEP PMID:17487067
- Hsd3b1 (hydroxy-delta-5-steroid dehydrogenase, 3 beta- and steroid delta-isomerase 1): involved in, IEP PMID:16483355
- Atr (ATR checkpoint kinase): involved in, IEP PMID:29097844
- Fech (ferrochelatase): involved in, IEP PMID:908300

Further genes annotated to more specific terms (28):
- Aqp9 (aquaporin 9)
- Atg7 (autophagy related 7)
- Daxx (death-domain associated protein)
- Ddx3x (DEAD-box helicase 3, X-linked)
- Dhx36 (DEAH-box helicase 36)
- Gsto1 (glutathione S-transferase omega 1)
- Gsto2 (glutathione S-transferase omega 2)
- Hmbs (hydroxymethylbilane synthase)
- Hmox1 (heme oxygenase 1)
- Hnrnpa1 (heterogeneous nuclear ribonucleoprotein A1)
- Hsf1 (heat shock transcription factor 1)
- Ifng (interferon gamma)
- Mapk13 (mitogen activated protein kinase 13)
- Met (MET proto-oncogene, receptor tyrosine kinase)
- Mknk2 (MAPK interacting serine/threonine kinase 2)
- Myc (MYC proto-oncogene, bHLH transcription factor)
- Nefh (neurofilament heavy chain)
- Nefl (neurofilament light chain)
- Nfe2l2 (NFE2 like bZIP transcription factor 2)
- Ppif (peptidylprolyl isomerase F)
- Slc38a2 (solute carrier family 38, member 2)
- Ube2d2b (ubiquitin-conjugating enzyme E2D 2B)
- Urod (uroporphyrinogen decarboxylase)
- Uros (uroporphyrinogen III synthase)
- Vcp (valosin-containing protein)
- Zc3h12a (zinc finger CCCH type containing 12A)
- Zfand1 (zinc finger AN1-type containing 1)
- Zfand2a (zinc finger AN1-type containing 2A)

GO term: response to arsenic-containing substance
Any process that results in a change in state or activity of a cell or an organism (in terms of movement, secretion, enzyme production, gene expression, etc.) as a result of an arsenic stimulus from compounds containing arsenic, including arsenates, arsenites, and arsenides.
Identifier: GO:0046685
Synonyms: response to arsenic
Parent terms: is a response to chemical
Child terms with annotated genes: cellular response to arsenic-containing substance (24); detoxification of arsenic-containing substance (1); response to arsenite(3-) (3); response to arsenite ion (3); response to sodium arsenite (10)
